Organism: Bos taurus
Source: Gene Ontology annotations
Aspect: biological process
Evidence codes: IEA electronic annotation

Genes annotated directly (2):
- EN1 (engrailed homeobox 1): involved in, IEA
- GPR88 (G protein-coupled receptor 88): involved in, IEA

GO term: motor learning
Any process in which an organism acquires a novel neuromuscular action or movement as the result of experience.
Identifier: GO:0061743
Parent terms: is a learning
